Set: Arnt
Species: Mus musculus (genes given as human orthologs)
Database: Harmonizome dataset JASPAR Predicted Mouse Transcription Factor Targets 2025
Description: aryl hydrocarbon receptor nuclear translocator. This gene encodes a protein containing a basic helix-loop-helix domain and two characteristic PAS domains along with a PAC domain. The encoded protein binds to ligand-bound aryl hydrocarbon receptor and aids in the movement of this complex to the nucleus, where it promotes the expression of genes involved in xenobiotic metabolism. This protein is also a co-factor for transcriptional regulation by hypoxia-inducible factor 1. Chromosomal translocation of this locus with the ETV6 (ets variant 6) gene on chromosome 12 have been described in leukemias. Alternative splicing results in multiple transcript variants. [provided by RefSeq, Oct 2013] (NCBI Entrez Gene Database, 405)
Link: https://ncbi.nlm.nih.gov/gene/11863
Set type: transcription factor
Association: target gene-transcription factor associations predicted using known transcription factor binding site motifs
Measurement: association by computational motif search

Genes (498):
CWC22, CD300LF, ZNF34, SPIN2B, ZNF845, ZNF429, PRL, PRDX5, H2BC13, H2AL3, OAS1, SERPINB9, CHCHD4, CSTA, VN1R5, LAMP1, ILF3, MFSD1, SYCP3, NXF2, SSX4B, ARHGAP12, PPY, HOOK2, TMEM43,
EID1, ENTPD4, PROC, MSANTD5, DNAJC5, ZNF724, KISS1, CCDC116, PRELID3A, DHODH, MPP2, GET3, OXCT2, BCL2A1, C1QTNF2, BAZ1B, S100A11, PRAMEF7, DCAF13, SLC25A32, PIGK, IER3, SPOP, PCID2, OSGEP,
CPLX3, KLF15, GTF2IRD2B, ZMYM6, CDK4, INO80, LRIG3, PRMT1, GNS, UBAP2L, NNT, APEX1, RAD9A, JPH1, DVL2, NUP50, AMDHD2, FANCF, COPS7A, GAS2, FAM178B, PTPRS, SYCP1, BAX, TMEM266,
RNF212, TCEAL6, CIART, TFDP1, HDGF, NRG4, ACOT1, PTBP1, RRAGB, CTAG1B, MUSK, SBNO1, TMT1A, BRAT1, EN1, IGF2R, KATNAL1, FEM1C, AP5Z1, DHX40, NAT8, VAPB, HBQ1, SLC25A15, TELO2,
S100A9, ZFR2, PIP4P1, SGK3, PKN1, G6PC3, DEGS1, DAZL, THADA, MLLT10, CHST14, UBE2Z, NOL11, MAGI1, PHF7, KLF9, ERCC5, ZNF747, CDK7, NEIL2, DCTPP1, MPP3, GPR180, ARMCX1, ZNF713,
HOXD1, GAPDH, ANGPTL4, AK1, PSMG1, IL17B, OR5B3, STK39, MATCAP1, CYCS, CUL4A, BBS5, TIMM21, TRMO, CC2D1B, STMN1, PPARGC1B, GNL1, DYRK1B, TNPO2, DDAH1, HPS5, JPT2, DYNLT2, SAE1,
IRAK4, GAREM2, CTHRC1, CD164, CUTA, RCBTB1, PUS7L, HSPE1, KCNG1, CLCN7, UBE2B, SNRPA, SPPL3, MTHFR, ASPSCR1, NAPSA, UBE2Q1, CXCL3, PRR3, SOX8, WDR88, SLC20A1, HSPBAP1, FAM184B, PRSS41,
CDK6, VPS26A, CCDC73, NOP2, PRDM4, ZNF510, FOXRED2, NAT10, GTF2H1, GOLT1A, SACK1F, HDAC2, HSPD1, SLC7A5, SLC51A, CECR2, KIAA0513, CCDC9, PCNX4, TBC1D13, SMIM24, BAG2, ACOX2, TAF4B, STAC3,
USP14, ABCA13, MYEF2, CFAP20, YBX3, GSKIP, STUB1, NME4, CD24, HPGD, PPP1R13L, ZNRF3, EBNA1BP2, CERS6, ASIC1, FOXK1, MDN1, FHIP2A, RRAGD, PROK2, SLC22A16, UQCRQ, CBY2, CFAP57, MYDGF,
OR10AD1, MGLL, DCPS, PICALM, TLR1, WEE1, MAP7, GDF9, SLC7A2, CBX8, HELT, SLC15A4, CHSY1, RNASEH1, TBKBP1, TSR1, RAB11FIP1, TASP1, NUBP2, SLC6A15, TRAPPC5, YAP1, BTBD9, PSMC2, LACTB2,
TOP1, ATXN3, TAF1C, CCND2, USP28, POLA1, MED20, TMEM97, PDPK1, LDHD, DLX2, DNAJC2, HSD17B3, DUSP2, ZDHHC16, CEP295, RAB5A, ZEB2, MOGAT2, HMGCL, LOC102724560, TMEM147, FKBP11, TIMM8A, HNRNPH2,
MSI2, KRTAP4-5, DRG2, TAS2R13, CCNE2, SMIM40, JMY, SMYD2, B3GNT2, MTX3, PLA2G6, ACOD1, CEP162, LPAR2, SCAND3, EXOSC1, FZD9, SLC36A1, DDX59-AS1, AKAP11, SLC25A22, LY6S, CMTM6, SLC61A1, EIF5A2,
MTRES1, LZTFL1, LFNG, MORC2, SNU13, PER1, IGF2BP3, TMEM214, TNFAIP3, WASHC2C, RNF7, PZP, EFNA1, DENND4B, IMPDH2, GCSH, TCL1A, SDE2, GCC2, PHF20L1, TRIM43B, BTLA, BUB1B-PAK6, INPP1, RPS6KA4,
SLC25A36, ETF1, INSM1, BHLHA15, PGRMC2, KICS2, PCBP1, ST3GAL5, CHCHD6, SAMD13, MAFK, MICU1, KXD1, ZNF775, CREB3L1, KCTD9, ZNF892, VSTM4, DNPEP, PEDS1, CNOT6, RHOBTB3, RALB, AP2B1, CDCA2,
LEPROTL1, ITGAD, GALNT9, NLRP3, SMIM30, FSAF1, AMMECR1L, NRARP, WDR77, EIF2B5, AADACL4, SEC22A, CDC37, CWC27, ELOVL6, CTNNA3, TMEM109, DDO, POGLUT2, FKBP8, USP4, WDSUB1, GNPAT, RSPH3, GMPPB,
HNRNPD, OSBPL1A, PLET1, SPATA6L, OR2AK2, FZD7, TAF7L, KDELR2, HACD3, CALHM3, TMC6, CRACDL, BSG, HSPA9, PLOD3, SLC35H1, PECR, HNRNPA1, SEM1, RASAL1, TYW3, DTYMK, TMEM169, RANBP2, EIF3A,
CLCC1, NCAPH2, SEH1L, GSX2, SEZ6L2, TMEM243, DHDDS, DHDH, SCFD2, ANKRD24, SIRT6, VAMP2, SULT2B1, KCNH8, ITPK1, CSTB, CEP70, NABP1, KRTAP4-3, TXNDC12, KANSL2, VAPA, WNT2B, SLC26A2, CFDP1,
FOXL1, LTA4H, GIGYF2, ARHGAP9, TMED2, F2RL1, AKAP1, SNAPC1, NECAB2, CCDC22, DCUN1D4, DHRS7, SUGT1, FREM3, SIPA1L3, GANAB, SLX4IP, SMARCC2, PPIB, MKKS, TLE1, PGM1, GALNT10, LAS1L, SEC16A,
CES2, CMPK1, EIF1, TMEM215, ENO1, ITGB3BP, DCTN5, OR5K4, H2AC4, WDCP, SATB2, CCDC77, OTOGL, TMBIM6, PCDHB4, MYZAP, LDB2, NDRG4, CCRL2, LOX, HSPA5, KDELR3, ZFPM1, IDI1, DNAJC11,
PALB2, METTL9, CD200R1, FAM114A1, HIGD1A, SLC35G2, GLS2, BTG3, ABT1, ZNF189, HAUS8, SLC30A7, PDHA2, PTGES3L, SPIDR, SIRT4, MRPL50, NRP1, ZFAND6, SPCS3, PLN, EXTL2, RUNDC1
